progressive familial intrahepatic cholestasis 4
Xenopus tropicalis, Alliance of Genome Resources disease annotations

A progressive familial intrahepatic cholestasis characterized by autosomal recessive inheritance that has material basis in mutation in the TJP2 gene on chromosome 9q21.

Identifier: DOID:0070224
Synonyms: PFIC4; TJP2 deficit
Parent terms: is a autosomal recessive disease; is a progressive familial intrahepatic cholestasis
Evidence codes: IEA electronic annotation

Associated genes (1):
- tjp2 (tight junction protein 2): implicated via orthology, IEA based on TJP2 (Hsa)
